# fructose 2,6-bisphosphate metabolic process (GO:0006003)

Organism: Mus musculus
Source: miEAA, GO Annotations indirect mature

microRNAs (7):
- mmu-miR-377-3p
- mmu-miR-15a-5p
- mmu-miR-335-5p
- mmu-miR-324-3p
- mmu-miR-181b-5p
- mmu-miR-1929-5p
- mmu-miR-136-5p
